Organism: Homo sapiens
Source: TransmiR v3, literature

Repressed microRNAs (1):
- hsa-mir-122: PMID 23703729

Transcription factor: NCOR2 (nuclear receptor corepressor 2)
